# axonal fasciculation

Organism: Rattus norvegicus
Source: Gene Ontology annotations
Aspect: biological process
Evidence codes: IBA biological aspect of ancestor; IDA direct assay; IEA electronic annotation; IEP expression pattern; IMP mutant phenotype; ISO sequence orthology; ISS sequence or structural similarity; NAS non-traceable author statement

The collection of axons into a bundle of rods, known as a fascicle.

Genes annotated directly (17):
- Crtac1 (cartilage acidic protein 1): acts upstream of or within, ISO | involved in, IBA
- Efna5 (ephrin A5): involved in, IDA PMID:7748564; NAS PMID:7748564
- Ephb3 (Eph receptor B3): involved in, IEA; ISO
- Casp6 (caspase 6): involved in, IMP PMID:25898930; IEA
- Rtn4 (reticulon 4): involved in, IDA PMID:20573699; ISO
- Cdk5r1 (cyclin-dependent kinase 5 regulatory subunit 1): involved in, ISS; ISO
- Sema5a (semaphorin 5A): involved in, IDA PMID:15603739
- Ptprz1 (protein tyrosine phosphatase, receptor type Z1): involved in, IDA PMID:16150606
- Ephb2 (Eph receptor B2): involved in, IEA; ISO
- Ncam2 (neural cell adhesion molecule 2): involved in, IEP PMID:15174086
- L1cam (L1 cell adhesion molecule): involved in, IMP PMID:3856258
- Tnfrsf21 (TNF receptor superfamily member 21): involved in, IMP PMID:25898930
- Arhgap35 (Rho GTPase activating protein 35): involved in, ISS; IEA; ISO
- Epha5 (EPH receptor A5): involved in, IDA PMID:7748564
- Ncam1 (neural cell adhesion molecule 1): involved in, IMP PMID:3856258
- Amigo1 (adhesion molecule with Ig like domain 1): involved in, IDA PMID:12629050
- Casp3 (caspase 3): involved in, IMP PMID:25898930; IEA

Genes annotated directly: acts upstream of or within, ISO (7):
Cntn2, Fezf2, Sema3a, Ndn, Nrp1, Cnr1, Celsr3

Further genes annotated to more specific terms (3):
Epha4, Epha3, Megf8

Identifier: GO:0007413
Parent terms: is a neuron recognition; is a neuron projection fasciculation; part of axon development
Child terms with annotated genes: fasciculation of sensory neuron axon (3); fasciculation of motor neuron axon (2)
